Organism: Homo sapiens
Source: ChEA3 tissue library, muscle
Content: genes co-expressed with the factor in samples of this tissue

Co-expressed genes (300):
ZNF101, ZNF200, ZNF225, ZNF347, ZNF426, ZNF765, FAM221A, TSPAN10, ZNF675, LRRC57, ZNF766, RP11-286N22.8, PPP5D1P, FAM227A, ALG11, ZNF557, LRRC74B, ZNF717, WHAMMP3, ZNF665, ZNF674, KIR3DX1, ZNF382, ZNF891, ZNF506,
ZNF562, DISP2, LINC02898, CDKL5, NANOG, ZNF19, CCDC30, CA5A, ZBTB8B, RP5-1000K24.2, SLC35E3, C2orf81, ZNF713, OLA1P3, MRPS17P1, NPFFR1, CMSS1, SLC27A5, ZKSCAN3, RP11-307A17.2, ZNF429, ZNF549, SSTR2, RP11-111M22.2, NAPG,
GPALPP1, MTO1, SLFN12L, TSEN2, GTPBP10, CYP4F8, ZNF780A, HELB, ZNF430, ZNF470, TEX9, PDE12, PUS7L, NIBAN3, HTRA4, SHPRH, RILPL2, UGT1A1, TSLIG3C, ZNF493, RP11-169L17.3, CA5B, WDR31, ZNF829, ALPK1,
PLPP2, CRYBB2P1, ZNF26, NWD1, C12orf76, ACBD7, HINFP, MCF2L2, ZNF793, RP11-124L9.2, TRAPPC2, OR7D2, SPN, ADGRF1, HYKK, SFT2D2, ZNF527, CTCFL, SHC4, KIF6, EYS, SLC14A2, HSD17B2, CCDC171, FAM228B,
KIAA2012, USP8, RP11-47I22.4, ADH4, SIGLEC10, TPH2, RP11-10O17.1, FAM47E, LCLAT1, C12orf60, ZNF788P, RASEF, NME7, ZNF37A, C4BPB, SLC28A2, AC008072.1, SPATA6L, GALR1, MPLKIP, KLRD1, LY9, CFAP221, EFCAB11, CCDC148,
KIN, SACK1F, CLN5, ATP9B, NFX1, CEP43, NOPCHAP1, ZNF519, LYPD5, EPPIN, CCDC125, TCAF2, RPAP2, RP11-153I24.5, PLEKHD1, IKZF3, AL023806.1, DNAH7, GYG2P1, CYP3A5, KRABD5, SPEF2, RP11-74M13.4, ZNF670-ZNF695, TCF23,
KIAA1328, EFCAB3, ZFP14, FRRS1L, BCAS4, MTRFR, EFHC1, GSTO2, C2orf92, RDH16, PDE6A, GFOD2, THUMPD1, ZNF471, CYB5R4, PRDM5, DNAAF1, ODF2L, CFAP69, ARHGAP15, SCART1, CCDC122, SIGLEC8, RP11-586D19.1, CYB5R5,
SLC38A6, CFAP97D1, ERVW-1, ZNF773, RP11-455G16.1, RP1-76C18.1, CCDC144A, INTU, SLC19A4P, KYNU, NOX5, FRK, NKAP, RP11-526A4.1, HTN3, ZSCAN30, FSIP2, UNC80, ZNF8, SCIN, ZNF570, SLC6A20, USP33, CCDC144CP, ZDHHC15,
DLEU1, ZNF480, HLA-L, RAD51D, TBC1D32, CFAP92, IYD, TMEM212, HCAR1, CCDC144BP, ZNF440, GLB1L3, TMEM192, PCDHA4, XRCC2, ITK, ZNF383, WDPCP, MORN3, SLC22A25, ASB3, SLC44A3-AS1, SLC26A8, SEC14L6, KLRK1,
GFI1B, STRC, ORC4, RP11-749H20.3, NANOGP1, METTL8, MTCO1P25, CATSPERG, NCMAP, DPY19L2P2, MEIOC, COX18, EIF4E, SULT1C5P, RP11-536C10.3, WTIP, AC073065.3, ZNF667, SULT1B1, PRDM7, SMAD2, RP11-153M7.3, PGBD2, CHST12, RPH3A,
ZNF483, REDIC1, STK33, C4orf36, FOXL2NB, RP11-308D16.2, ADAMTSL3, TYW5, DRAXIN, GLIPR1L2, KPNA5, ZNF37BP, GNRHR2, CTB-134H23.3, INO80C, TRPM3, C15orf40, AC156455.2, WHAMMP2, MMS22L, PEX26, ANXA13, RP5-1063M23.3, POU5F2, SPP2,
ANKRD36BP2, CD226, ZC3H12D, IGFL4, DNTTIP2, SFXN2, PARP15, IQCF3, KCNV1, POTEC, P2RX4, TMEM236, DDHD1, SRD5A1, CTC-281F24.3, ASTN2, FAM241A, AP3B2, TOGARAM2, ZNF571, MIPOL1, LILRA2, UTS2B, IDO2, EFCAB12

Transcription factor: ZNF490 (zinc finger protein 490)
